# locomotory behavior

Organism: Gallus gallus
Source: Gene Ontology annotations
Aspect: biological process
Evidence codes: IBA biological aspect of ancestor; IEA electronic annotation

The specific movement from place to place of an organism in response to external or internal stimuli. Locomotion of a whole organism in a manner dependent upon some combination of that organism's internal state and external conditions.

Genes annotated directly (2):
- LOC121111891 (orexigenic neuropeptide QRFP-like): involved in, IBA; IEA
- PPP1R1B (protein phosphatase 1 regulatory inhibitor subunit 1B): involved in, IBA

Genes annotated directly: involved in, IEA (8):
AMBRA1, CNTN1, DRD2, GRM1, HTR2C, OPRK1, SLC1A1, TMBIM4

Further genes annotated to more specific terms (21):
BLOC1S5, BLOC1S6, BTBD9, CRBN, DRD4, EN1, FZD4, ID2, INPP5F, KCND2, LRRK2, MC3R, NCOA2, OTOP1, PAFAH1B1, PARK7, PLN, PUM1, SEZ6L, SLC30A4, USP2

Identifier: GO:0007626
Synonyms: behavior via locomotion; locomotion in response to stimulus; locomotory behavioral response to stimulus; locomotory behaviour; locomotory behavioural response to stimulus
Parent terms: is a behavior
Child terms with annotated genes: adult locomotory behavior (7); locomotion involved in locomotory behavior (1); locomotory exploration behavior (4); swimming behavior (4); locomotor rhythm (6)
